# Breast_Albrektsen07_5genes

Organism: Homo sapiens
Source: GeneSigDB
Tissue: Breast
Study organism: Human
Platform: Custom cDNA Array
Source paper: PMID 17470200, Table21

Table 2 Genes regulated by factor VIIa (FVIIa) (P < 0.01 and more than 2-fold) as well as protease-activated receptor 2 (PAR2) agonist peptide in MDA-MB231 cells exposed to the agonist for 1 h

Genes (5):
- CXCL1 (C-X-C motif chemokine ligand 1)
- CXCL8 (C-X-C motif chemokine ligand 8)
- ITGB1 (integrin subunit beta 1)
- BIRC3 (baculoviral IAP repeat containing 3)
- CSF2 (colony stimulating factor 2)
